Organism: Homo sapiens
Source: Enrichr library Orphanet Augmented 2021
Set type: genes associated with a disease
Resource: http://www.orphadata.org/

Genes (101):
ADCY6 AGAP1 AGRN AMOTL2 ARHGAP39 ARHGEF17 B4GALT2 BCAR1 BOK CAP2 CASKIN2 CCN1 CCND1 CD276 CDC42BPB CDC42EP1 CDC42EP4 CDR2L CEP170B CHST3 CNOT12 CTNND1 CTTN DAB2IP DAG1
DDAH1 DDR1 DENND2B DLG5 DOCK1 DVL1 EGFR ENAH EPB41L1 EPHA2 FAT1 FKBP10 FKBP9 GIPC1 GLIS2 GNA11 GNG12 GPC1 GTF2IRD1 KIF1C LAMA5 LAMB2 LRIG3 LRP11 LRP5
MAGI1 MEX3D MMP15 MTSS2 NCKAP1 NCS1 NFE2L1 NHERF2 NHSL3 NR2F2 NR2F6 OBSL1 PACSIN3 PARVA PCGF2 PLXNA1 PLXNB1 PPIC PTPN21 PTPRF PTPRU RAI14 RBFOX2 RHBDF1 RND3
RTKN S100A16 SCARA3 SEMA3F SEZ6L2 SH3BP4 SH3D19 SH3PXD2B SHB SIX5 SNX7 SOX9 SYDE1 TANC1 TBC1D16 TEAD1 TEAD3 TJP1 TMEM132A TMEM54 TRNP1 UNC13B VWA1 WFS1 YAP1
ZNF205

Gene set: Familial hypocalciuric hypercalcemia type 2 ORPHA:101049
